Transcription factor: Pthlh (parathyroid hormone-like peptide)
Species: Mus musculus
Database: TFLink, small- and large-scale evidence

Targets (2):
- Ccnd1 (cyclin D1)
- Cdk1 (cyclin dependent kinase 1)
